# apical constriction

Organism: Canis lupus familiaris
Source: Gene Ontology annotations
Aspect: biological process
Evidence codes: IEA electronic annotation

The actin-mediated process that results in the contraction of the apical end of a polarized columnar epithelial cell.

Genes annotated directly (2):
- CCDC88C (coiled-coil domain containing 88C): involved in, IEA
- LUZP1 (leucine zipper protein 1): involved in, IEA

Identifier: GO:0003383
Parent terms: is a actin-mediated cell contraction; part of epithelial cell morphogenesis
